# congenital dyserythropoietic anemia type IIIb

Organism: Caenorhabditis elegans
Source: Alliance of Genome Resources disease annotations
Evidence codes: IEA electronic annotation

A congenital dyserythropoietic anemia characterized by macrocytic anemia, aberrant giant multinucleated erythroblasts in the bone marrow, and skull defects secondary to severe anemia with ineffective erythropoiesis and that has material basis in homozygous or compound heterozygous mutation in the RACGAP1 gene on chromosome 12q13.

Associated genes (1):
- cyk-4 (Rac GTPase-activating protein 1): implicated via orthology, IEA based on RACGAP1 (Hsa)

Identifier: DOID:0051001
Synonyms: CDAN3B; CDA type IIIb; congenital dyserythropoietic anemia type IIIb, autosomal recessive
Parent terms: is a autosomal recessive disease; is a congenital dyserythropoietic anemia
